bmp1
Homo sapiens, Harmonizome dataset GeneRIF Biological Term Annotations

bone morphogenetic protein 1. This gene encodes a protein that is capable of inducing formation of cartilage in vivo. Although other bone morphogenetic proteins are members of the TGF-beta superfamily, this gene encodes a protein that is not closely related to other known growth factors. This gene is expressed as alternatively spliced variants that share an N-terminal protease domain but differ in their C-terminal region. [provided by RefSeq, Aug 2008] (NCBI Entrez Gene Database, 649)

Set type: biological term
Association: gene-biological term associations from literature-supported statements describing functions of genes
Measurement: association by literature curation

Genes (16):
MSTN, BMP1, BMP7, DCN, PRL, FURIN, BMP6, TLL1, TLL2, PCOLCE, COL7A1, COL5A1, CDKN1B, BMPR1A, BMP4, BMP2
